Galactosemia
Homo sapiens, PathWhiz, Enrichment Map gene sets

Identifier: PW000200

Genes (12):
- LCT (lactase)
- PGM1 (phosphoglucomutase 1)
- B4GALT1 (beta-1,4-galactosyltransferase 1)
- GLB1 (galactosidase beta 1)
- GALE (UDP-galactose-4-epimerase)
- GLA (galactosidase alpha)
- HK1 (hexokinase 1)
- GAA (alpha glucosidase)
- GALT (galactose-1-phosphate uridylyltransferase)
- AKR1B1 (aldo-keto reductase family 1 member B)
- UGP2 (UDP-glucose pyrophosphorylase 2)
- G6PC1 (glucose-6-phosphatase catalytic subunit 1)
